ER to chloroplast lipid transport
Arabidopsis thaliana, Gene Ontology annotations

The directed movement of a lipid from the endoplasmic reticulum (ER) to the chloroplast.

Identifier: GO:1990052
Synonyms: endoplasmic reticulum to chloroplast lipid transport; ER to chloroplast lipid trafficking
Parent terms: is a intracellular lipid transport; is a endoplasmic reticulum to chloroplast transport
Aspect: biological process
Evidence codes: IBA biological aspect of ancestor; IEA electronic annotation; IGI genetic interaction; IMP mutant phenotype

Genes annotated directly (3):
- AT1G27695 (glycine-rich protein): acts upstream of or within, IGI with ABCI14, PDE320, OEP7 PMID:26410300 | involved in, IBA
- AT2G44640 (TRIGALACTOSYLDIACYLGLYCEROL-like protein): involved in, IEA; IBA
- PDE320 (pigment defective 320): acts upstream of or within, IMP PMID:18689504 | involved in, IEA; IBA
